Gene list: twitch skeletal muscle contraction
Species: Homo sapiens
Database: Harmonizome dataset GO Biological Process Annotations 2023
Description: A process in which force is generated within twitch skeletal muscle tissue, resulting in a change in muscle geometry. Force generation involves a chemo-mechanical energy conversion step that is carried out by the actin/myosin complex activity, which generates force through ATP hydrolysis. The twitch skeletal muscle responds to neurostimulations with a contraction followed by a relaxation. (Gene Ontology, GO_0014721)
Link: http://amigo.geneontology.org/amigo/term/GO_0014721
Set type: biological process
Association: gene-biological process associations from curated gene annotations
Measurement: association by literature curation

Genes (2):
- SYNM (synemin)
- TNNT1 (troponin T1, slow skeletal type)
